# NEIL3

Organism: Homo sapiens
Source: Harmonizome dataset Pathway Commons Protein-Protein Interactions
Set type: interacting protein
Association: protein-protein associations from low-throughput or high-throughput protein-protein interaction data
Measurement: association by data aggregation

nei endonuclease VIII-like 3 (E. coli). NEIL3 belongs to a class of DNA glycosylases homologous to the bacterial Fpg/Nei family. These glycosylases initiate the first step in base excision repair by cleaving bases damaged by reactive oxygen species and introducing a DNA strand break via the associated lyase reaction (Bandaru et al., 2002 [PubMed 12509226]).[supplied by OMIM, Mar 2008] (NCBI Entrez Gene Database, 55247)

Genes (2):
- NRF1 (nuclear respiratory factor 1)
- UBC (ubiquitin C)

Link: http://www.ncbi.nlm.nih.gov/gene/55247
